# toll-like receptor 8 signaling pathway

Organism: Macaca mulatta
Source: Gene Ontology annotations
Aspect: biological process
Evidence codes: IEA electronic annotation; ISS sequence or structural similarity

The series of molecular signals initiated by a ligand binding to the endolysosomal toll-like receptor 8.

Genes annotated directly (3):
- MYD88 (MYD88 innate immune signal transduction adaptor): involved in, ISS; IEA
- TLR7 (toll like receptor 7): involved in, IEA
- TLR8 (toll like receptor 8): involved in, IEA

Identifier: GO:0034158
Synonyms: TLR8 signaling pathway; toll-like receptor 8 signalling pathway
Parent terms: is a endolysosomal toll-like receptor signaling pathway
